# abnormality of the nose

Organism: Homo sapiens
Source: Harmonizome dataset HPO Gene-Disease Associations
Set type: phenotype
Association: gene-phenotype associations by mapping disease genes to disease phenotypes
Measurement: association by data aggregation

An abnormality of the nose. (Human Phenotype Ontology, HP_0000366)

Genes (860):
BEST1, LTBP4, PLAU, TNNT3, CHRNA1, HDAC4, MPST, MAP2K2, STAMBP, MECP2, PIGL, DOCK6, TACR3, RPE65, ABCA4, GP6, LRBA, SPATA7, FUCA1, RAD51C, SMARCA4, MPLKIP, STIM1, CHN1, ANKRD11,
SRD5A3, PTDSS1, SUMF1, NSD2, PQBP1, BUB1B, SP7, ZBTB18, EIF2AK3, LRP5, CTNND2, RPS24, KMT2D, PEX14, CNGA1, OCLN, B9D2, ERCC1, THOC6, CLP1, FTSJ1, ADAMTS2, PAFAH1B1, GPC3, POR,
PDE6B, MID1, TRIM37, FANCL, RBM8A, LIG4, CXCR4, AP1S2, ALDH18A1, CFI, SGSH, ZIC2, GATA1, JAK3, EIF4A3, ARID1B, AKT1, HESX1, CANT1, ACOX1, EFEMP2, SOS1, RARS2, PTCH2, FGFR2,
KAT6B, RUNX2, WIPF1, STS, ERCC4, PDE6G, TUB, PGAP3, KISS1R, HOXD13, ADNP, HPS1, IFT43, CHRNA7, PEX7, SLX4, FLNA, SCN9A, SEC23A, NDP, CPT2, TNNI2, TRMT10A, SOX9, FGF17,
TP53, COMT, TMEM67, LRRK2, PIGT, TCTN3, RELN, FANCG, RFX5, EDA, PCARE, SC5D, CASK, NAGA, ZNF423, CIITA, ZNF513, WT1, DOCK7, ACVRL1, WNT7A, MGAT2, BRAF, SMC3, FAM20C,
NEXMIF, TMEM237, FIG4, CBL, PPM1B, PRPF8, MGP, DNAAF5, HDAC8, RAB23, AVP, LRP4, EDN3, WDR35, BUB3, DNAAF11, PALB2, GATA5, LINS1, CCBE1, SIX3, INSR, ACTB, EP300, LMBR1,
ANOS1, SPINT2, HIC1, COL2A1, F13A1, AICDA, GDF5, MAPK1, AP3B1, NDE1, ERF, FGG, MAN1B1, TAC3, CC2D2A, SNAI2, POU1F1, PEPD, AMER1, RMRP, DHCR7, UPF3B, EWSR1, CEP152, COLEC11,
SOX2, TOPORS, ABCC8, RPS19, KIZ, MESP2, EDNRB, RLBP1, ACAN, MEGF8, FGB, TBXAS1, TRIP11, INS, CCNQ, RPL26, PKHD1, SETBP1, RPGR, GLI3, SEMA3A, GBA1, RECQL4, PRTN3, PIGO,
PEX11B, MYH3, PEX6, ANK1, KIT, NAA10, VWF, IMPDH1, ACTN1, HRAS, SOX10, DNMT3B, COL18A1, F2, SLC35A2, NBN, DYNC2H1, BRIP1, UNC119, HGD, IFT80, CFAP418, BMP4, RNU4ATAC, C12orf57,
PDE6D, LRPPRC, MEF2C, TRPS1, UFD1, SCARF2, NHS, ECM1, SEMA4A, GNS, GATA6, IDUA, SHH, METTL23, PDE6A, POLD1, GJA5, PRRX1, PRPH2, GTF2IRD1, DIS3L2, SALL4, BPNT2, EMG1, PTPN11,
OFD1, TRIM32, LZTFL1, P2RY12, EHMT1, CTSK, AKT3, TCF4, SCNN1B, MAFB, EZH2, LETM1, MYD88, TCTN2, ELN, AIP, SETD5, FRAS1, CDKN1C, B3GLCT, PEX13, BBS10, USH1G, ATRX, PTPRF,
SOX3, ADSL, TBX4, NDN, POLR1C, SNRPN, PRCD, TP63, GCK, ACSL4, RAB3GAP2, PTPN22, ECEL1, TRAF6, IMPG2, POMGNT1, ITGA8, SPRY4, HPS6, TFAP2B, ALX4, RAF1, CDKL5, KCNE5, YWHAE,
CUL7, NSUN2, PLEC, GATA4, PIGV, TAPBP, AP4S1, CCND2, TBCE, ATRIP, EPHX1, SF3B4, HYAL1, MOGS, CAMTA1, COL3A1, DHODH, ALG3, PNP, RSPH4A, NEU1, ATPAF2, PTCH1, BBS12, ACP5,
RPL11, NSDHL, KIF11, STK11, RAB3GAP1, LARP7, TMCO1, LIMK1, HYLS1, FOXE1, ZSWIM6, SCN4A, FOXC1, CRKL, PIK3R1, BRCA2, CTDP1, SMARCE1, CITED2, MEIS2, FGF3, KDM5C, PIK3R2, PEX2, UBA1,
OBSL1, PRKAR1A, RGR, ARSL, MYH9, MMP2, ACY1, TNFSF11, EXT2, PHGDH, BLM, PRPS1, MKS1, COL1A1, SLC17A5, PYCR1, SLCO5A1, MBTPS2, ABCA12, TCTN1, BUB1, PEX1, ESCO2, TWIST1, ATP13A2,
SLC26A2, CEP57, TMEM70, HIRA, PHF8, AMMECR1, KDM6A, SCP2, FOXL2, NSD1, ENG, KCNJ11, RPS7, LFNG, PEX5, TBX1, KMT2A, MKKS, F5, NR2E3, RASGRP2, POC1A, TBL2, SMC1A, MAP2K1,
JAG1, HBA2, GRIP1, SH2D1A, CLCF1, GUCA1B, TAP1, PORCN, FLRT3, FANCC, CILK1, EYA1, USH2A, RET, IL21R, RUNX1, TNFRSF13C, PAX1, DNAI1, ADAMTS18, TPM2, KRAS, CLIP2, CREBBP, CSPP1,
PEX16, PEX3, GNRH1, NFKBIA, RP1, BAZ1B, FREM2, COX7B, NOG, ECE1, PIGA, GGCX, STRADA, FGFR1, ODAD2, SOST, MOCS1, PMM2, FGFR3, BBS1, GLB1, FAM111A, PSAT1, CCDC22, POLR1D,
DNA2, FANCE, LMNA, PRPF31, INPP5E, SIX6, WRN, ZMPSTE24, SLC2A10, TULP1, SHANK3, FBXO31, TGIF1, FLII, EDARADD, NHEJ1, ZMYND10, TNFRSF13B, NECTIN1, ZNF335, RPS10, MMP14, HMGA2, AFF2, INPPL1,
PTEN, PRPF6, DDR2, TBC1D24, VPS33B, UBE3B, SEMA5A, COL11A2, GHR, PUF60, ARSB, BBS7, STRA6, RFXANK, NIPBL, ATP7A, HLA-DPB1, FGA, CRBN, SUFU, DCHS1, NAGLU, IRX5, PLA2G6, B9D1,
ABCC9, KISS1, UBR1, YARS2, FGF20, FREM1, KCTD1, DNAI2, ALX1, ODAD1, EXT1, B4GALT7, B3GAT3, RPS6KA3, STAT3, MATR3, KANSL1, PIEZO2, KCNJ8, NRAS, UQCC2, EFNB1, COL11A1, C1R, DHCR24,
TMEM216, SH3PXD2B, HBB, RP2, CDHR1, FGD1, WNT3, RPL15, PLCG2, BANF1, UNG, SKIC3, OTX2, DRC2, RDH12, GLUL, FANCM, MBD5, ERCC5, MERTK, SATB2, ACTG1, ERCC2, ARL2BP, RAPSN,
RPS26, HSPG2, GNPTAB, KLHL7, MYCN, CD79B, PEX19, CHRNG, RSPH9, CFAP298, FANCD2, CEP290, COX4I2, NCF4, F10, EBP, TET2, MPL, ICOS, KCNAB2, CPLANE1, EDA2R, WDR11, PCNT, RPS17,
IL17RD, OPHN1, CD19, ALX3, DYNC2I2, LEMD3, FANCI, RB1, LRAT, CRX, IFT122, NFIX, PEX10, PDE4D, VIPAS39, AP4B1, GPC6, FBXL4, RSPH1, MAK, VPS13B, CEP41, KPTN, CAMKMT, PTPN14,
ARL13B, WDPCP, PGM3, WNT5A, FAM161A, ORC4, HCCS, ASPH, ITGA2B, PLG, RFC2, CPAP, FANCB, THRB, ERCC8, PREPL, RAI1, NBEAL2, DCLRE1C, RNF135, FH, COL1A2, SNAP29, GNPAT, RPL5,
NELFA, PRPF3, DPM1, SRCAP, FSCN2, EPOR, ARL6, ATIC, PIK3CA, NOTCH2, DLL3, TAP2, RAB18, CHRND, XYLT1, SMARCA2, LRP2, SLC3A1, DNAL1, BMPER, SULF1, SKI, SMAD4, KCNJ2, PROM1,
CLRN1, SIM1, HOXB1, IFT27, SPAG1, ARVCF, LYST, AHI1, FGF10, DCAF17, SLC7A14, GNAS, PRPF4, MIPOL1, UBE2A, ARX, CCDC8, GNE, DUSP6, FLNB, PTH1R, UMPS, MAN2B1, HYDIN, TSHB,
ADAMTS10, MFN2, CHD7, ASXL1, TRPV4, RBBP8, PRDM16, EDAR, RBP3, TRAPPC9, FOXG1, GALNS, GP1BB, ATR, BBS2, MOCS2, SLC9A6, NKX2-5, CTLA4, ZDHHC15, EYS, MITF, PTF1A, HSD17B4, FGF8,
SNIP1, ANTXR1, SMARCAL1, F7, PDHA1, DHDDS, ACTG2, IDH3B, RAB40AL, SEPTIN9, RPL35A, SDCCAG8, ATM, DOK7, LBR, AP4E1, GLI2, PIGN, ITGB3, RAD21, DYNC2I1, CHL1, TBC1D20, CD79A, TCOF1,
SHOC2, ADAMTSL2, DNAAF2, DNAAF3, FMR1, COL27A1, PROKR2, CRLF1, TTC8, TMEM231, FERMT3, BMP2, TFAP2A, BCR, FANCA, PEX12, CNGB1, PEX26, ZDHHC9, TBX21, FANCF, AGL, PROK2, LIFR, BBS9,
GDF2, NPR2, TTI2, AHDC1, DPM2, RPGRIP1L, RPS29, GABRD, TBX2, HS6ST1, NIN, TMEM138, RP9, RFXAP, GFI1B, IGBP1, ERCC6, PSMB8, NLRP3, FAT4, DNAAF19, CA4, ARID1A, SKIC2, ATP6V0A2,
SLC12A6, PLOD1, G6PC3, BCOR, IL1RAPL1, CD96, ITGB4, MED12, SNRNP200, SMOC1, HDAC6, RNASEH2A, SMARCB1, IGF1R, CRB1, NALCN, GJA1, CNTN4, HES7, SCNN1G, HGSNAT, CTSD, ZFPM2, TNFRSF1A, NSMF,
ZEB2, BBS5, ROR2, PUS1, PLOD3, ROM1, FTO, NEK2, HBA1, RIPK4, IGHM, KIFBP, ETFDH, KIF22, SCNN1A, SOX11, PAX3, MCFD2, SAG, IRF6, IL2RG, RHO, RARB, WAS, FBN1,
PHYH, RPGRIP1, AGA, KIF7, SEMA3E, GDF1, BBIP1, TWIST2, ETFB, RBM10, WDR19, PITX2, MCOLN1, NME8, NPHP1, NRL, ETFA, ZBTB24, BBS4, CERKL, TUBGCP6, GTF2I, GP1BA, DNAAF1, PAK3,
JAK2, TBX6, NF1, GP9, ANKH, WASHC5, EFTUD2, FEZF1, SHOX, GPC4

Link: http://compbio.charite.de/hpoweb/showterm?id=HP:0000366
